Organism: Saccharomyces cerevisiae S288C
Source: Saccharomyces Genome Database phenotype annotations

Genes whose perturbation gives this phenotype (1):
- PDR10 (ATP-binding cassette multidrug transporter PDR10): null, classical genetics PMID:19452121

Phenotype: resistance to chemicals: increased (potassium sorbate)
Parent terms: is a resistance to chemicals: increased
